Organism: Homo sapiens
Source: ChEA3 tissue library, retina
Content: genes co-expressed with the factor in samples of this tissue

Co-expressed genes (300):
TMEM218, SRSF7, DDX39B, TRA2A, TCERG1, TARDBP, EZH2, METAP1D, SUPT20H, HNRNPA1L2, ERCC3, ZSCAN9, FNBP4, BUD13, ZNF300, ZNF251, METTL17, SRSF3, RP11-574K11.31, FUBP1, EXOSC8, ATXN7L2, PRPF39, RPL6, HNRNPK,
CCDC34, AGAP6, ZBTB39, HDAC2, NEK3, ANAPC4, HNRNPR, CCT6A3P, DMTF1, CELF1, HMGB1, IL18BP, AGAP4, MAT2A, RBM8A, MEX3A, HNRNPH1, AGER, SFPQ, CCNL2, PCGF3, PPWD1, STX18, CPSF7, MTERF2,
ODF2, TRA2B, TRIM45, TTC14, ZNF3, POLB, UHRF2, CLK2, CEP57, DHX15, EED, CDC23, WDR75, SMARCD1, WDR19, CYP2R1, WDR27, CPAP, WDR48, TSTD2, STRIP1, GPHRB, ARGLU1, ZFP69, SRSF11,
U2SURP, CCDC14, RPL22, LDLRAD3, ZC3H11A, STMN1, HARS2, ZRANB2, ZNF354A, RBM5, HNRNPDL, ZNF740, RPL7, CNOT10, HNRNPA0, NAA40, BOD1, EXOSC10, PNISR, CBX3, AHSA2P, DHX9, TDG, KDM1A, DCTN4,
TRMT13, FNBP1L, RBM4B, CLK1, SF3B1, SRSF5, MRPS31, PHC1, HNRNPA1, TRIT1, RPS3A, AADAT, AC093838.4, DPH7, NSUN6, ADGRA3, ING3, MSANTD2, SFSWAP, SET, NUP160, PABPN1, NOL8, CCDC112, CCT6A2P,
MAP3K7, ZBTB26, DCP1A, ACIN1, YAE1, RBM6, PTMA, RBM22, DUSP12, EDRF1, RFC4, MTF2, RBM17, AC240274.1, LMNB1, HNRNPA2B1, PGBD1, OSGEP, VASH2, ZFC3H1, SREK1, C2orf68, FANCC, PNN, ANKRD49,
UBTD2, MAML1, TSC1, NBPF12, METTL3, MAGOH, RP4-635E18.9, MAGOHB, PRP4K, RPL5, EIF2B1, SRSF10, DYNC1I2, CNOT6, RAF1, VCPKMT, ZNF140, NXF1, TIA1, ZNF767P, NSMCE4A, NASP, EIF4G2, MTERF4, BTF3L4,
NFRKB, KLRA1P, EML4, ZFTA, ZNF84, ZNF691, FAM76B, KIAA0408, DCAF12, TBP, KHDRBS1, MEAF6, CNOT9, SLC25A36, PPIEL, CYP4F25P, SRSF6, CCNT2, ZNF311, RSRC2, CSRNP2, PRPF38B, SYNCRIP, MED23, TTC31,
PDE7A, ACBD6, ANKRD50, MAP4K4, RNF214, RPIA, STAG3L5P, CYRIB, WTAP, ADAM1A, AIF1L, GTF2IP1, CDCA7, NAA16, MSH5-SAPCD1, KHNYN, SMARCAD1, AASDHPPT, ZNF664, AGPAT4, THUMPD2, HNRNPC, EXOC1, E2F5, ATG12,
PRPF3, RP9, TIAL1, HNRNPA3, MASP2, SETD5, WASF1, HIP1, NVL, MBD4, CSTF3, FUS, PBX2, AC024937.6, KLHL23, CCNJ, RPL11, SEMA6C, PRDM10, ZNF22, ZNF692, TRIM24, SNRPFP2, SNRNP200, ZNF697,
USP24, TSN, LRRN3, POGZ, BRD8, RBM25, THOC1, SEPHS1, TFDP2, BRPF3, TAF1A, LUC7L3, CCDC93, NREP, ITGB3BP, RP11-488L18.4, ATAT1, DTX4, PCDHB15, TPRKB, MLLT10, COX19, NR2C1, NPR2, ANKRD10,
PCID2, SAAL1, ARL6IP6, ZBTB5, EIF3EP1, RBPJ, C1orf52, NKTR, HMGN2, RP11-529F4.1, ILF2, NSD3, ACTL6A, SMN2, CEPT1, CCAR1, MYB, RP4-665N4.4, CDC16, ZIC2, CGN, GRIP1, LUC7L2, TRIM71, RIMKLB

Transcription factor: ZNF202 (zinc finger protein 202)
